# Moyamoya Disease 8

Organism: Homo sapiens
Source: Rat Genome Database disease ontology annotations
Evidence codes: IAGP association of genotype and phenotype

An autosomal recessive cerebrovascular disorder characterized by severe infantile-onset moyamoya angiopathy (progressive stenosis of the intracranial internal carotid arteries and their proximal bifurcation branches, with the development of thin collateral vessels at the base of the brain) associated with posterior cerebral artery stenoocclusive lesions. Caused by homozygous mutation in the NOS3 gene on chromosome 7q36.

Genes annotated directly (1):
- NOS3 (nitric oxide synthase 3): IAGP from ClinVar; IAGP from OMIM

Identifier: DOID:9009413
Synonyms: MYMY8
Parent terms: is a Moyamoya disease
